HOXC8 (homeobox C8)
Homo sapiens, ChEA3 tissue library, pancreas

Content: genes co-expressed with the factor in samples of this tissue

Co-expressed genes (300):
HOXC6, HOXC9, PUS1, ATP8B3, HOXB5, KNOP1, POLR1G, QTGAL, C1QTNF12, CCDC137, PRPF3, EML4, HOXB6, CENPE, TBCD, NFATC2IP, KRI1, EMC3-AS1, NDE1, ATAD3B, DDX55, CPAP, OSBPL1A, DHX34, CTC-471F3.5,
BTNL9, POLE, RRP1, SUPT5H, NOM1, CCDC88A, PHB1P19, HOXB4, CACNG8, CNTROB, DPRXP4, HOXC11, NUP85, PRICKLE3, CCDC150, SLFNL1, SGO2, WDR62, TIMM44, GLI4, PRAME, QPCTL, DUXAP9, ATAD5, KREMEN2,
TMEM44, CENPI, HOXC10, MAP3K14, CIP2A, DLX2, PIF1, TRMT1, YIF1B, UTP14A, PROSER3, DBF4B, CGAS, PMS2CL, SMC6, RP11-55J15.2, PTPN14, MCOLN2, GAS2L3, KRT8P12, HOXB7, IRF3, ARHGEF39, DAZAP1, PDCD11,
LRFN1, HELLS, FAHD2CP, UPF3B, DHX37, PXN, MYBBP1A, U2SURP, HAPLN3, SLC35F2, ESX1, AKT2, FASTKD4, DRD4, CENPF, BRD9, CCHCR1, IGHMBP2, NOP2, KIF4A, SMC4, TONSL, MEF2B, GFUS, KNL1,
SPATS2L, RABL6, AHNAK2, PIAS3, SNRPA, PMS2P3, RPS20P33, GATD1, ELMOD1, TAFAZZIN, MAP3K10, TCOF1, C12orf56, SPACDR, PPAN, GBX2, SAMD4B, RP11-434D2.9, ANLN, HERC4, ERCC6L, SIM2, ECT2, CEP164, CLCN2,
ZFP41, PERM1, CDCA7, U2AF2, MELK, MSANTD2, TRAF2, TCHP, CASP8, TBC1D8, ADGRB1, SLC25A43, SARS2, PAX2, PRRT4, GALNS, CABYR, NBPF26, GEN1, BCL2L12, NBPF8, SPAG5, IMPDH1, EPB41L2, TMEM86B,
RP11-496I2.5, TPX2, AC073052.1, DDX56, UNKL, ZNF707, CTD-2583A14.11, KNTC1, PRR35, ANKRD13B, KIF22, BMS1P22, TCERG1, CPNE7, ZNF787, KHDC4, TUBA3D, RP11-552F3.12, CCNO, KCNJ14, FAAP100, ANAPC7, CHEK1, LRWD1, DCAF15,
TNNT1, VPS37B, TYMS, KIF23, KMT5C, FOXO1B, TIMM50, LLNLR-304A6.2, SKA1, DFFA, CCER2, IGF2BP2, GTSE1, ZIC2, SIRT7, THOC2, RPS6P8, FBXL18, SLC26A6, NOC2L, DLX4, NFKBID, DDX11, HOXB3, BUB1B,
GPATCH1, DDX43, OSR2, BUB1, MIIP, TMEM278, BRAT1, RHBDF2, CYP4F22, FAM50A, HMX3, PPRC1, MAZ, MMS22L, ITSN1, TMCO6, GNB1L, RP11-460N20.7, CEP131, KMT2B, CCDC74A, SBK3, EEPD1, TOP1MT, AUP1,
PLEKHG2, TROAP, TMEM120B, USP36, FAAP24, DECR2, TRIM65, RUMY2, JRK, TRERF1, PDE4A, WDR75, RGS20, USP42, SPDYE3, ZIC5, BOP1, PIDD1, PLEKHH2, MCM8, SMPD4, HRH1, ARHGAP11A, SRGAP1, HJURP,
CHAF1A, PNPT1, RUMY4, AC093838.4, DNMT1, SRRT, DDIAS, AGGF1P2, BRCA2, WNT10B, HMX2, AC141586.5, RPS14P4, AC009237.8, TRPV1, PPP1R16A, ZNF780B, RP1-302G2.5, RRN3P3, RTEL1, USP21, POLQ, ZNHIT6, SLC4A11, PAK4,
ADAMTSL5, INO80B, PRRX2, DNAJA3, ADCK5, CCDC61, CD109, AC018442.1, SYCP2, ZNF579, TRIP13, RP13-685P2.7, LSG1, RP13-608F4.5, YJEFN3, NBPF15, CEND1, MED29, C1QL4, ESPL1, RBM24, XRCC3, PELP1, FSCN1, DNAAF5
